Organism: Homo sapiens
Source: PanglaoDB
Organ: Bone
Germ layer: Mesoderm

Canonical markers (49):
- GRM8 (glutamate metabotropic receptor 8)
- CD68 (CD68 molecule)
- OSCAR (osteoclast associated Ig-like receptor)
- CTSK (cathepsin K)
- VDR (vitamin D receptor)
- ACP5 (acid phosphatase 5, tartrate resistant)
- ESR1 (estrogen receptor 1)
- RAB3B (RAB3B, member RAS oncogene family)
- CA2 (carbonic anhydrase 2)
- IRAK3 (interleukin 1 receptor associated kinase 3)
- TAS1R3 (taste 1 receptor member 3)
- ITGAV (integrin subunit alpha V)
- KCNMA1 (potassium calcium-activated channel subfamily M alpha 1)
- P2RY6 (pyrimidinergic receptor P2Y6)
- HIF1A (hypoxia inducible factor 1 subunit alpha)
- SPP1 (secreted phosphoprotein 1)
- ZBTB7A (zinc finger and BTB domain containing 7A)
- RGS18 (regulator of G protein signaling 18)
- TNFRSF11B (TNF receptor superfamily member 11b)
- EGFL7 (EGF like domain multiple 7)
- AGER (advanced glycosylation end-product specific receptor)
- ONECUT1 (one cut homeobox 1)
- CX3CR1 (C-X3-C motif chemokine receptor 1)
- MMP9 (matrix metallopeptidase 9)
- SERPINF1 (serpin family F member 1)
- AQP9 (aquaporin 9)
- PTH1R (parathyroid hormone 1 receptor)
- CCL3 (C-C motif chemokine ligand 3)
- ITPR3 (inositol 1,4,5-trisphosphate receptor type 3)
- ITGB5 (integrin subunit beta 5)
- PTPRA (protein tyrosine phosphatase receptor type A)
- SLC39A14 (solute carrier family 39 member 14)
- SMAD4 (SMAD family member 4)
- ITGA2 (integrin subunit alpha 2)
- ITGB1 (integrin subunit beta 1)
- SNX10 (sorting nexin 10)
- EPHB1 (EPH receptor B1)
- CASR (calcium sensing receptor)
- SEMA4D (semaphorin 4D)
- SOST (sclerostin)
- ITGB3 (integrin subunit beta 3)
- EFNB2 (ephrin B2)
- TRPV5 (transient receptor potential cation channel subfamily V member 5)
- NRP2 (neuropilin 2)
- THRA (thyroid hormone receptor alpha)
- TNFRSF11A (TNF receptor superfamily member 11a)
- SLC2A1 (solute carrier family 2 member 1)
- LTB4R (leukotriene B4 receptor)
- DCSTAMP (dendrocyte expressed seven transmembrane protein)

Cell type: Osteoclasts
